Organism: Saccharomyces cerevisiae
Source: YeastEnrichr library PPI Hubs BioGRID 2018
Set type: interaction partners of the named gene

Genes (62):
ALB1, ALG5, ARX1, ATG1, ATG17, BFR1, BUD20, BUL2, CDC3, CDC6, CIC1, CNM67, COY1, DHH1, DID2, HHF1, HHT1, HHT2, IPI1, ISW1, KSP1, LHS1, LOC1, MCM2, MCM3,
MCM4, MMS22, MRT4, NAB3, NOC3, NOC4, NOG1, NOG2, NOP15, NST1, NUG1, ORC1, ORC2, ORC3, PHO85, PUF3, REA1, REC107, RIX1, RLF2, RLP7, RPF2, RPL16A, RSA4, SDA1,
SHE9, SKN7, SNF7, SPB4, SPC105, SSB2, TAH11, TIF6, TPK1, TSC11, VAM6, YAP6

Set: IPI3
